phosphorylase kinase regulator activity
Homo sapiens, Gene Ontology annotations

Modulation of the activity of the enzyme phosphorylase kinase.

Identifier: GO:0008607
Parent terms: is a protein kinase regulator activity
Aspect: molecular function
Evidence codes: IMP mutant phenotype

Genes annotated directly (1):
- PRKAG2 (protein kinase AMP-activated non-catalytic subunit gamma 2): enables, IMP PMID:15877279
